# N2-acetyl-L-ornithine:2-oxoglutarate 5-transaminase activity

Organism: Aspergillus nidulans FGSC A4
Source: Gene Ontology annotations
Aspect: molecular function
Evidence codes: IBA biological aspect of ancestor; IEA electronic annotation

Catalysis of the reaction: N(2)-acetyl-L-ornithine + 2-oxoglutarate = N-acetyl-L-glutamate 5-semialdehyde + L-glutamate.

Genes annotated directly (1):
- ANIA_01150 (acetylornithine transaminase): enables, IBA; IEA

Identifier: GO:0003992
Synonyms: N2-acetyl-L-ornithine:2-oxoglutarate 5-aminotransferase activity; N2-acetylornithine 5-aminotransferase activity
Parent terms: is a transaminase activity
